Organism: Gallus gallus
Source: Gene Ontology annotations
Aspect: cellular component
Evidence codes: IEA electronic annotation

Genes annotated directly (1):
- PGM5 (phosphoglucomutase 5): located in, IEA

GO term: spot adherens junction
A small cell-cell adherens junction assembled during the cellularization stage of insect embyrogenesis; spot adherens junctions later fuse to form the zonula adherens.
Identifier: GO:0005914
Synonyms: punctum adherens
Parent terms: is a adherens junction
